Disease: Capillary Malformation-Arteriovenous Malformation
Species: Rattus norvegicus
Database: Rat Genome Database disease ontology annotations
Identifier: DOID:9005469
Synonyms: capillary malformation-arteriovenous malformation syndrome; CM-AVM; CMAVM
Parent terms: is a arteriovenous malformation; is a Port-Wine Stain
Child terms with annotated genes: Capillary Malformation-Arteriovenous Malformation 2 (1); Capillary Malformation-Arteriovenous Malformation 1 (2)
Evidence codes: ISO sequence orthology

Genes annotated directly (4):
- Rasa1 (RAS p21 protein activator 1): ISO from CTD; ISO from ClinVar PMID:16199547 | susceptibility, ISO PMID:14639529
- Ccnh (cyclin H): ISO from ClinVar PMID:17576681; ISO from ClinVar PMID:18446851
- Ephb4 (EPH receptor B4): ISO from ClinVar PMID:25741868
- Stambp (Stam binding protein): ISO from CTD PMID:23542699

Further genes annotated to more specific terms (1):
- Pik3ca (phosphatidylinositol-4,5-bisphosphate 3-kinase, catalytic subunit alpha)
